Relations of Homo sapiens MCAM in MSigDB transcription factor motif sets, through Pathway Commons

MCAM has its expression controlled by ATF1; ATF2; ATF3; CREB1; DBP; E4F1; JUN; MAFG; MEIS1; MYOD1; NF1; NFE2L1; REPIN1; SRF; TCF3; TFAP4; UBP1; ZEB1.